Gene list: Chalcone BOSS
Species: Homo sapiens
Database: Enrichr library DSigDB
Set type: genes related to a drug: targets, kinase assay hits, perturbation signatures and literature links
Resource: http://tanlab.ucdenver.edu/DSigDB/DSigDBv1.0/

Genes (51):
AMY2A BCL2 ISYNA1 TDP1 TNFRSF10B CASP3 SLC7A1 PLIN5 LYST LDHA TAOK1 GYPE TNF GPX1 VEGFA CYCS SLC26A1 PHETA1 HNF4A MYB CYP2C8 CBX8 PLIN1 HMOX1 HEBP1
ROS1 CDK1 ABHD5 CDT1 MMP9 ICAM1 EPHB2 UGT1A10 TUBE1 INS CYGB CASP9 IDH1 MPO ABCA1 TP53 MMP2 MAPK3 CYP2B6 IL6 POLI VDR POLD4 NSG1 APP
SLC25A20
